Organism: Danio rerio
Source: Alliance of Genome Resources disease annotations
Evidence codes: IEA electronic annotation

Associated genes (1):
- atad3 (ATPase family AAA domain containing 3): implicated via orthology, IEA based on ATAD3A (Hsa), bor (Dme)

Disease: Harel-Yoon syndrome
A syndrome that is characterized by delayed psychomotor development, intellectual disability, truncal hypotonia, spasticity, and peripheral neuropathy and that has material basis in heterozygous mutation in the ATAD3A gene on chromosome 1p36.
Identifier: DOID:0081395
Synonyms: HAYOS; Ocular anomalies-axonal neuropathy-developmental delay syndrome
Parent terms: is a autosomal dominant disease; is a autosomal recessive disease; is a intellectual disability; is a syndrome; is a peripheral nervous system disease; is a Neurodevelopmental Disorders; is a Psychomotor Disorders
